Organism: Homo sapiens
Source: Probes & Drugs

Targets (19):
- TSHR (thyroid stimulating hormone receptor): biochemical pActivity 5.1
- ADRA2C (adrenoceptor alpha 2C): biochemical pActivity 4.6
- ADRA2A (adrenoceptor alpha 2A): biochemical pActivity 4.6
- LMNA (lamin A/C): biochemical pActivity 4.45
- HIF1A (hypoxia inducible factor 1 subunit alpha): biochemical pActivity 4.8
- ALDH1A1 (aldehyde dehydrogenase 1 family member A1): biochemical pActivity 4.4
- IMPA1 (inositol monophosphatase 1): biochemical pActivity 5.7
- CACNA1C (calcium voltage-gated channel subunit alpha1 C): biochemical pActivity 5.9
- CYP2D6 (cytochrome P450 family 2 subfamily D member 6 (gene/pseudogene)): biochemical pActivity 6.3
- TGR: biochemical pActivity 4.35
- ADRA1B (adrenoceptor alpha 1B): biochemical pActivity 6.46
- CHRM1 (cholinergic receptor muscarinic 1): biochemical pActivity 4.85
- CYP1A2 (cytochrome P450 family 1 subfamily A member 2): biochemical pActivity 4.9
- CYP3A4 (cytochrome P450 family 3 subfamily A member 4): biochemical pActivity 4.6
- ADRA2B (adrenoceptor alpha 2B): biochemical pActivity 4.6
- ADRA1A (adrenoceptor alpha 1A): biochemical pActivity 6.46
- ADRA1D (adrenoceptor alpha 1D): biochemical pActivity 6.46
- AMPC: biochemical pActivity 4.85
- NFKB1 (nuclear factor kappa B subunit 1): biochemical pActivity 4.55

Compound: corynanthine
